# FRS-mediated FGFR1 signaling

Organism: Rattus norvegicus
Source: Reactome, Enrichment Map gene sets
Note: members projected from human orthologs

Genes (23):
Fgf1 Fgf10 Fgf17 Fgf2 Fgf20 Fgf22 Fgf23 Fgf3 Fgf4 Fgf5 Fgf6 Fgf8 Fgf9 Fgfr1 Frs2 Frs3 Grb2 Hras Kl Kras Nras Ptpn11 Sos1

Identifier: 10186507
